orbitofrontal cortex development
Mus musculus, Gene Ontology annotations

The progression of the orbitofrontal cortex over time from its initial formation until its mature state. The orbitofrontal cortex is a cerebral cortex region located in the frontal lobe.

Identifier: GO:0021769
Parent terms: is a animal gross anatomical part developmental process; part of limbic system development
Child terms with annotated genes: fibroblast growth factor receptor signaling pathway involved in orbitofrontal cortex development (2)
Aspect: biological process
Evidence codes: IEA electronic annotation; IMP mutant phenotype

Genes annotated directly (3):
- Fgfr2 (fibroblast growth factor receptor 2): involved in, IMP PMID:20410112
- Drd2 (dopamine receptor D2): involved in, IEA
- Fgfr1 (fibroblast growth factor receptor 1): involved in, IMP PMID:20410112
